adenosine deaminase deficiency
Homo sapiens, Rat Genome Database disease ontology annotations

A severe combined immunodeficiency that is caused by a defective enzyme, adenosine deaminase (ADA), necessary for the breakdown of purines. Lack of ADA causes accumulation of dATP.

Identifier: DOID:5810
Synonyms: ADA; ADA deficiency; ADA-SCID; adenosine deaminase deficient severe combined immunodeficiency; adenosine deaminase-deficient severe combined immunodeficiency disease; agammaglobulinemia, Swiss type
Parent terms: is a agammaglobulinemia; is a severe combined immunodeficiency; is a purine-pyrimidine metabolic disorder
Evidence codes: EXP inferred from experiment; IAGP association of genotype and phenotype; ISS sequence or structural similarity

Genes annotated directly (4):
- ACVRL1 (activin A receptor like type 1): IAGP from ClinVar PMID:10187774
- ADA (adenosine deaminase): EXP from CTD; IAGP from ClinVar; IAGP from OMIM; 25 more
- JAK3 (Janus kinase 3): IAGP from ClinVar PMID:11668621
- NBN (nibrin): IAGP from ClinVar PMID:25326637
